Organism: Caenorhabditis elegans
Source: WormEnrichr library GO Biological Process 2018
Set type: genes annotated to a Gene Ontology biological process

Genes (21):
cdk-1, cdkr-3, cya-1, cya-2, cyb-1, cyb-2.1, cyb-2.2, cyb-3, cyd-1, cye-1, daf-15, F25B5.5, him-6, icp-1, mnat-1, nipi-3, T12C9.7, W05G11.2, wee-1.3, wrm-1, ZK1127.4

Gene list: regulation of protein serine/threonine kinase activity (GO:0071900)
